# decreased transcription during glucose starvation

Organism: Schizosaccharomyces pombe
Source: PomBase single-locus phenotype annotations

A cellular process phenotype in which transcription occurs to a lower extent than normal when the cell is subject to glucose starvation. All genes, or a specific subset of genes, may be affected.

Genes whose perturbation gives this phenotype (5):
- cgs1 (cAMP-dependent protein kinase regulatory subunit Cgs1): cgs1delta (deletion, reporter gene assay) PMID:10805744
- gcn5 (SAGA complex histone acetyltransferase catalytic subunit Gcn5): gcn5delta (deletion, transcript expression level) PMID:28674280
- gpa2 (heterotrimeric G protein alpha-2 subunit Gpa2): gpa2-R176H (amino_acid_mutation, Not assayed or wild type, reporter gene assay) PMID:11014802
- hrp3 (CHD family chromatin remodeller Hrp3): hrp3delta (deletion, transcript expression level) PMID:28674280
- trx1 (thioredoxin Trx1): trx1delta (deletion, reporter gene assay) PMID:24155978

Further genes annotated to more specific terms (1):
rst2

Identifier: FYPO:0003120
Synonyms: decreased transcription during cellular response to glucose starvation; decreased transcription during glucose depletion; decreased transcription during glucose deprivation; decreased transcription in response to glucose starvation; reduced transcription during glucose starvation
Parent terms: is a decreased transcription; is a abnormal transcription during glucose starvation
Child terms with annotated genes: abolished transcription during glucose starvation (1)
